positive regulation of hormone secretion
Sus scrofa, Gene Ontology annotations

Any process that activates or increases the frequency, rate or extent of the regulated release of a hormone from a cell.

Identifier: GO:0046887
Synonyms: up regulation of hormone secretion; up-regulation of hormone secretion; upregulation of hormone secretion
Parent terms: is a positive regulation of cell communication; is a positive regulation of signaling; is a regulation of hormone secretion; is a positive regulation of secretion by cell
Regulates: positively regulates hormone secretion
Child terms with annotated genes: positive regulation of gonadotropin secretion (2); positive regulation of adiponectin secretion (1); positive regulation of peptide hormone secretion (47); positive regulation of histamine secretion by mast cell (4); positive regulation of steroid hormone secretion (10); positive regulation of testosterone secretion (1)
Aspect: biological process
Evidence codes: IBA biological aspect of ancestor; IEA electronic annotation; ISS sequence or structural similarity

Genes annotated directly (3):
- NMB (neuromedin B): involved in, IBA
- EDN1 (endothelin 1): involved in, IEA
- SOX11 (SRY-box transcription factor 11): involved in, ISS; IEA

Further genes annotated to more specific terms (61):
AACS, ABCC8, ADCY8, ADCYAP1, ALDOA, ARRB1, BAIAP3, BLK, C1QTNF1, C1QTNF3, C2CD2L, CACNA2D1, CACNG4, CAPN10, CRH, CRHR1, DOC2B, EFNA5, FGG, GAL, GALR1, GCG, GHRL, GNAQ, GPER1,
GRP, HFE, IL1B, IL6, INHBB, IRS2, ISL1, LRRC8A, MCU, MLXIPL, NEUROD1, NKX3-1, NNAT, NPY, NR1H4, PDX1, PLA2G3, PLA2G6, PPP3CB, RBP4, RFX6, RPH3AL, SLC2A2, SNX4, SOX4,
SPP1, STX4, TCF7L2, TFR2, TM7SF3, TNF, TNFSF11, TRPM5, UCN, VAMP7, VAMP8
